basement membrane organization
Danio rerio, FishEnrichr library Phenotype GeneRIF Predicted zscore

Set type: genes predicted for the term from their co-expression with genes already linked to it

Genes (92):
- fgfr1a (fibroblast growth factor receptor 1a)
- hmcn2 (hemicentin 2)
- hoxb1a (homeobox B1a)
- myo18ab (myosin XVIIIA b)
- creb3l2 (cAMP responsive element binding protein 3 like 2)
- scrib (scribble planar cell polarity protein)
- prtgb (protogenin homolog b (Gallus gallus))
- plxnb2a.1 (plexin b2a, tandem duplicate 1)
- vclb (vinculin b)
- lama1 (laminin subunit alpha 1)
- macf1a (microtubule actin crosslinking factor 1a)
- alcamb (activated leukocyte cell adhesion molecule b)
- gli2a (GLI family zinc finger 2a)
- fgfr2 (fibroblast growth factor receptor 2)
- cdon (cell adhesion associated, oncogene regulated)
- jam3b (junctional adhesion molecule 3b)
- fn1a (fibronectin 1a)
- dtnba (dystrobrevin, beta a)
- jag2b (jagged canonical Notch ligand 2b)
- myh9a (myosin, heavy chain 9a, non-muscle)
- ntn2 (netrin 2)
- cemip2 (cell migration inducing hyaluronidase 2)
- sptan1 (spectrin alpha, non-erythrocytic 1)
- fzd7a (frizzled class receptor 7a)
- zbtb16a (zinc finger and BTB domain containing 16a)
- cyp2aa9 (cytochrome P450, family 2, subfamily AA, polypeptide 9)
- canx (calnexin)
- kank2 (KN motif and ankyrin repeat domains 2)
- plod1a (procollagen-lysine, 2-oxoglutarate 5-dioxygenase 1a)
- erbb2 (erb-b2 receptor tyrosine kinase 2)
- wnt5b (wingless-type MMTV integration site family, member 5b)
- yap1 (Yes1 associated transcriptional regulator)
- foxc1a (forkhead box C1a)
- smarcc1a (SWI/SNF related BAF chromatin remodeling complex subunit C1a)
- frem3 (Fras1 related extracellular matrix 3)
- pdgfra (platelet-derived growth factor receptor, alpha polypeptide)
- prdm5 (PR domain containing 5)
- col18a1a (collagen type XVIII alpha 1 chain a)
- ephb4a (eph receptor B4a)
- tgfb3 (transforming growth factor, beta 3)
- lama5 (laminin subunit alpha 5)
- fbn3 (fibrillin 3)
- cav1 (caveolin 1)
- meis3 (myeloid ecotropic viral integration site 3)
- cdh2 (cadherin 2, type 1, N-cadherin (neuronal))
- lamb1a (laminin subunit beta 1a)
- greb1 (growth regulating estrogen receptor binding 1)
- fras1 (Fraser extracellular matrix complex subunit 1)
- ajuba (ajuba LIM protein)
- flncb (filamin C, gamma b (actin binding protein 280))
- ppp2r3a (protein phosphatase 2, regulatory subunit B'', alpha)
- gli2b (GLI family zinc finger 2b)
- frem1b (Fras1 related extracellular matrix 1b)
- boc (BOC cell adhesion associated, oncogene regulated)
- lfng (LFNG O-fucosylpeptide 3-beta-N-acetylglucosaminyltransferase)
- pard6gb (par-6 family cell polarity regulator gamma b)
- col4a5 (collagen type IV alpha 5 chain)
- gli1 (GLI family zinc finger 1)
- zeb1b (zinc finger E-box binding homeobox 1b)
- meis1b (Meis homeobox 1 b)
- notch3 (notch receptor 3)
- efemp2a (EGF-like fibulin extracellular matrix protein 2a)
- cxcl12b (C-X-C motif chemokine ligand 12b)
- smo (smoothened, frizzled class receptor)
- akt2 (AKT serine/threonine kinase 2)
- rock2a (rho-associated, coiled-coil containing protein kinase 2a)
- cers2b (ceramide synthase 2b)
- col4a6 (collagen, type IV, alpha 6)
- myh10 (myosin, heavy chain 10, non-muscle)
- mmp15b (matrix metallopeptidase 15b)
- col12a1b (collagen, type XII, alpha 1b)
- igf2bp1 (insulin like growth factor 2 mRNA binding protein 1)
- top2b (DNA topoisomerase II beta)
- dld (deltaD)
- epha4a (eph receptor A4a)
- csnk1da (casein kinase 1, delta a)
- mdka (midkine a)
- smyhc1 (slow myosin heavy chain 1)
- ewsr1a (EWS RNA binding protein 1a)
- unc45b (unc-45 myosin chaperone B)
- smyd1b (SET and MYND domain containing 1b)
- sulf1 (sulfatase 1)
- amotl2a (angiomotin like 2a)
- notch1b (notch receptor 1b)
- vangl2 (VANGL planar cell polarity protein 2)
- znf503 (zinc finger protein 503)
- tfap2c (transcription factor AP-2 gamma (activating enhancer binding protein 2 gamma))
- ptch2 (patched 2)
- ctnna1 (catenin alpha 1)
- itga5 (integrin subunit alpha 5)
- kdm6ba (lysine demethylase 6Ba)
- sox9a (SRY-box transcription factor 9a)
